# lymphocyte migration

Organism: Danio rerio
Source: Gene Ontology annotations
Aspect: biological process
Evidence codes: IBA biological aspect of ancestor

The movement of a lymphocyte within or between different tissues and organs of the body.

Genes annotated directly (1):
- tbx21 (T-box transcription factor 21): involved in, IBA

Further genes annotated to more specific terms (3):
ccl25a ch25h gpr183a

Identifier: GO:0072676
Parent terms: is a mononuclear cell migration
Child terms with annotated genes: lymphocyte chemotaxis (2); T cell migration (2)
